Organism: Homo sapiens
Source: ChEA3, Enrichr query co-occurrence library
Content: the 300 genes that most often appear with the factor in gene lists submitted for enrichment analysis

Co-occurring genes (291):
MSX2, LHX2, PTP4A3, LMX1B, DLX1, DLX2, AURKB, FOXC2, PITX2, MSX1, EN1, SIX2, ALX4, GBX2, PITX1, CACNA1A, GATA2, SHOX2, DMRTA2, OSER1, ONECUT2, ZIC2, FOXD1, DDR2, NCOA3,
BHLHE40, HOXC4, TBX1, GSC, HEY1, HAND2, CRLF1, FOXA1, HAND1, TWIST1, FOXF2, TINAGL1, ZIC1, PAX9, TFAP2C, NR2F2, IRX3, FOXC1, TFAP2A, TBX15, ISL1, COL2A1, WT1, GATA3, HOXD13,
HOXD11, EN2, DLX5, TBX2, GATA4, HOXC10, EGR1, OSR2, LRIG1, DLX3, FOS, CYP1B1, CRABP1, LPAR1, ALX1, ONECUT1, NGFR, C1QTNF1, HOXC13, SIM2, HLX, CYP26B1, EOMES, SFRP1, POU4F1,
FBN2, LEF1, SIX1, OTX1, MEIS1, PRRX1, EBF3, HOXB9, RUNX3, SLC6A2, MECOM, HOOK2, LHX6, LHX8, FZD9, C1QL1, PRRX2, HOXA10, GADD45G, MAFB, IRX5, CXCL10, FOXF1, FOXD3, IRX1,
HOXC6, POU3F3, PXDN, MNX1, TBX3, DLX6, ALDH1A2, EBF2, PAX6, POU3F2, HOXB13, ATF3, EMX1, CYP26A1, LHX5, DLX4, SOX9, TLX1, NR5A1, POU4F2, FOXQ1, NRN1, NR2F1, COLEC12, GREM1,
NR4A2, COL1A1, NFATC1, HOXA13, SOX17, HOXB7, INSM1, SOX11, IRX4, GFI1, NEUROG2, HOXB6, EMX2, LOXL2, RUNX1T1, HMX1, LHX1, SOX2, HOXC8, LHX9, SP5, PCDH8, WNT11, TRPM2, EBF1,
SERPINB8, PAX7, BARHL2, PAX2, PAX1, BMP7, CXXC1, NR5A2, NPPC, SFRP2, KLF4, ISL2, STC2, FANCA, COL5A1, PENK, FLI1, FOXL2, HOXB2, OTX2, IGFBP2, FOXG1, CPA4, OLIG3, HOXD10,
SALL1, FOXB1, NPTX1, ESRP1, PAX5, GDF15, GATA6, EFNA2, BMPR1B, CDX2, BARX2, TBX18, TBX4, FOXA2, VAX2, NR2E1, ID4, MOCOS, TLX3, BMP2, IGFBP5, HOXD9, ID3, COMP, HOXD8,
MELTF, FOXE1, PAX3, HMCN1, CLDN3, TBX20, HIC1, GTPBP4, GAS1, TLL1, SOX1, HOXB5, FOXD2, CEBPA, MAF, MSC, MRTFA, UNCX, DSP, PROX1, HEY2, KIF26A, GAD1, VGF, HOXC9,
SMIM29, CXCR4, CHD6, HOXA5, SP8, IRX2, TWIST2, CRABP2, VSIG2, PDGFRA, CXCL14, NFATC4, CDK5R2, GATA5, EGR2, ASCL1, SOX21, BASP1, ASCL2, ABCD1, EYA4, DLK1, NFIB, REXO2, EVX1,
ANK1, WNT5A, PTGER3, TAL1, GSX1, SIX3, DKK2, CRISPLD2, BCL11A, NOG, MDFI, DMRT2, RORA, DDIT4, RUNX1, KIF26B, MEIS2, KCNG1, FOSL2, MYB, NR4A3, CXCL12, HOXB3, PDHX, DYSF,
HOXA9, WNT7B, NKD2, LMX1A, ECEL1, CCN1, PHOX2B, ADM, HOXB8, LGALSL, PRDM13, INHBB, ESPN, NPTX2, PTH1R, NPRL3

Transcription factor: BARX1 (BARX homeobox 1)
